Disease: craniotubular dysplasia Ikegawa type
Species: Caenorhabditis elegans
Database: Alliance of Genome Resources disease annotations
Description: A craniodiaphyseal dysplasia characterized by childhood-onset short stature in association with macrocephaly, dolichocephaly, or prominent forehead that has material basis in homozygous or compound heterozygous mutation in the TMEM53 gene on chromosome 1p34.1.
Identifier: DOID:0112340
Synonyms: CTDI; TMEM53-RELATED CRANIOTUBULAR DYSPLASIA
Parent terms: is a autosomal recessive disease; is a craniodiaphyseal dysplasia
Evidence codes: IEA electronic annotation

Associated genes (4):
- C09B8.4 (Transmembrane protein 53): implicated via orthology, IEA based on TMEM53 (Hsa), Tmem53 (Mmu)
- T10B11.5 (DUF1273 family protein): implicated via orthology, IEA based on TMEM53 (Hsa), Tmem53 (Mmu)
- T10B11.6 (Transmembrane protein 53): implicated via orthology, IEA based on TMEM53 (Hsa), Tmem53 (Mmu)
- T24H10.4 (Transmembrane protein 53): implicated via orthology, IEA based on TMEM53 (Hsa), Tmem53 (Mmu)
